# mir-4520

Organism: Homo sapiens
Source: miEAA, miRBase Family precursor

microRNAs (2):
hsa-mir-4520-1, hsa-mir-4520-2
